Organism: Mus musculus
Source: Enrichr library miRTarBase 2017
Set type: experimentally supported targets of a microRNA
Resource: http://mirtarbase.mbc.nctu.edu.tw/

Genes (9):
Arhgef39, Ddx19b, Ggps1, Iffo2, Ikbkg, Mcc, Rnf169, Samd7, Snrpb2

Set: mmu-miR-3068-5p
